meiotic DNA double-strand break processing
Mus musculus, Gene Ontology annotations

The cell cycle process in which the 5' to 3' exonucleolytic resection of the DNA at the site of the break to form a 3' single-strand DNA overhang occurs. This takes place during meiosis.

Identifier: GO:0000706
Parent terms: is a DNA double-strand break processing; is a meiotic cell cycle process
Child terms with annotated genes: meiotic DNA double-strand break processing involved in reciprocal meiotic recombination (2)
Aspect: biological process
Evidence codes: IBA biological aspect of ancestor

Genes annotated directly (1):
- Spo11 (SPO11 initiator of meiotic double stranded breaks): involved in, IBA

Further genes annotated to more specific terms (2):
4930447C04Rik, Brip1
